Organism: Danio rerio
Source: ZFIN single-gene phenotypes, by affected structure or process
Aspect: zebrafish anatomy

Genes whose perturbation gives this phenotype (5):
- dcc (DCC netrin 1 receptor): (axon extension involved in axon guidance decreased process quality) WT + MO1-dcc ZDB-PUB-161215-16; (neuron projection misrouted) WT + MO1-dcc ZDB-PUB-161215-16
- fzd3a (frizzled class receptor 3a): (anterior/posterior axon guidance process quality) fzd3a<rw689/rw689> ZDB-PUB-161215-16; (dorsal spinal cord interneuron anterior axon guidance decreased process quality) fzd3a<rw689/rw689> ZDB-PUB-161215-16; (axon misrouted) fzd3a<rw689/rw689> ZDB-PUB-161215-16; 2 more
- nrg1 (neuregulin 1): (myelin sheath decreased amount) nrg1<st152/st152> ZDB-PUB-221118-4
- scrib (scribble planar cell polarity protein): (axon misrouted) scrib<rw468/rw468> ZDB-PUB-161215-16; (axon mislocalised posteriorly) scrib<rw468/rw468> ZDB-PUB-161215-16; (anterior/posterior axon guidance decreased process quality) scrib<rw468/rw468> ZDB-PUB-161215-16; 2 more
- vangl2 (VANGL planar cell polarity protein 2): (dorsal spinal cord interneuron anterior axon guidance decreased process quality) vangl2<m209/m209> ZDB-PUB-161215-16; (anterior/posterior axon guidance decreased process quality) vangl2<m209/m209> ZDB-PUB-161215-16; (axon mislocalised posteriorly) vangl2<m209/m209> ZDB-PUB-161215-16; 1 more

Phenotype: CoPA
An interneuron in the spinal cord.  CoPA are bipolar with "T" shaped dorsal dendrites, have contralateral longitudinal axons that crosses the cord dorsal to the Mauthner neuron and ascends in the dorsal cord. These neurons are glutamatergic.
Identifier: ZFA:0005175
Synonyms: primary commissural interneuron
Parent terms: is a spinal cord interneuron
